negative regulation of intrinsic apoptotic signaling pathway in response to DNA damage by p53 class mediator (GO:1902166)
Mus musculus, miEAA, GO Annotations indirect mature

microRNAs (14):
mmu-miR-29b-3p mmu-miR-138-5p mmu-miR-125b-5p mmu-miR-204-5p mmu-miR-199a-5p mmu-miR-217-5p mmu-miR-34a-5p mmu-miR-7b-5p mmu-miR-146b-5p mmu-miR-22-3p mmu-miR-9-5p mmu-miR-425-5p mmu-miR-200a-3p mmu-miR-195a-5p
